Organism: Homo sapiens
Source: Harmonizome dataset DisGeNET Gene-Disease Associations
Set type: disease
Association: gene-disease associations curated from genetic association studies
Measurement: genetic association by data aggregation from genome-wide association and other genetic association studies

Genes (27):
MAP1LC3B, CD14, IL6, AVP, CD36, BCL2, EPO, IFNG, CCL2, PCBD1, TNF, SMAD2, MB, ADIPOQ, APLN, CXCR4, CARD9, CXCL10, SERPINE1, GLI3, LPA, VCAM1, CXCL12, ANXA5, NOS3,
NR1H3, VEGFA

Gene set: Coronary Occlusion
Link: https://www.disgenet.org/browser/0/1/0/C0151814
